Disease: XMEN
Species: Homo sapiens
Database: Orphanet rare diseases and associated genes
Description: X-linked immunodeficiency with magnesium defect, Epstein-Barr virus infection and neoplasia is a rare combined T and B cell immunodeficiency characterized by recurrent sinopulmonary and viral infections, persistent elevated Epstein-Barr virus (EBV) viremia and increased susceptibility to EBV-associated B-cell lymphoproliferative disorders. Immunological analyses show normal lymphocyte count or mild to moderate lymphopenia, inverted CD4:CD8 T-cell ratio and hypogammaglobulinemias.
Identifier: ORPHA:317476
Parent terms: is a Inherited cancer-predisposing lymphoproliferative syndrome; is a Non-severe combined immunodeficiency; is a Immune dysregulation disease with immunodeficiency associated with EBV susceptibility

Associated genes (1):
- MAGT1 (magnesium transporter 1): disease-causing germline mutation(s)
